Organism: Sus scrofa
Source: Gene Ontology annotations
Aspect: biological process
Evidence codes: IBA biological aspect of ancestor; IEA electronic annotation; ISS sequence or structural similarity

Genes annotated directly (4):
- TCF21 (transcription factor 21): involved in, ISS
- TGFB2 (transforming growth factor beta 2): acts upstream of, ISS
- UPK2 (uroplakin 2): involved in, IBA; IEA
- WT1 (WT1 transcription factor): involved in, ISS

Genes annotated directly: involved in, IBA (21):
DLX3, GATA6, KRT12, KRT15, KRT17, KRT19, KRT23, KRT24, KRT25, KRT26, KRT27, KRT28, KRT32, KRT34, KRT35, KRT39, KRT40, LOC100515166, LOC100516036, LOC100623387, LOC100737030

Genes annotated directly: involved in, IEA (24):
ACTL8, ANXA4, BDH2, CASP6, CDK1, CES1, CNN3, CPT1A, DNPH1, EHF, EPHA2, GSTK1, KRT4, PGK1, PIH1D1, PTER, ST14, SULT1B1, TAGLN, TOLLIP, TPP1, UPK1A, UPK1B, VIL1

Further genes annotated to more specific terms (221):
CUL3, NPPC, MCIDAS, KRT10, NF2, ROBO4, ANXA1, EZR, A0A8W4FDM5, LOC110255312, KRT2, PLK4, KCTD10, NFKBIZ, TJP3, DMRT1, TXNIP, CDH2, FOXJ1, WNT5A, ERCC3, ASCL5, MED1, LBH, MYO3B,
TMEM79, KRT5, CHRD, FSTL1, MYO6, KRT84, LATS1, SPINT2, PAX6, LOC100523123, RAPGEF2, SMO, VSIG1, TDRD7, ACER1, BCR, LOC100737483, PITX3, KRT71, IFT22, SH3BP1, PECAM1, OVOL1, LOC100524022, CTNNB1,
KRT77, PDX1, CCDC88C, RHOA, AMOTL2, POU2F3, COL18A1, LOC102164968, CLIC4, SMAD2, OVOL3, KRT75, GDNF, INSM1, CEP152, LUZP1, PLAAT3, ZDHHC7, PROX1, A0A287BH52, ENAM, ERBB4, PPP1R16B, KRT80, LORICRIN,
SIX3, KDF1, WHRN, LOC100621639, BMP6, GREM1, SIPA1L3, IVL, CASP3, SLC4A7, SLC39A2, LOC106507258, YAP1, LOC100515559, SOX11, RFX6, KRT82, CCNO, KDM6B, RFX3, SOX9, LOC100523670, NTF4, NFIB, CDX2,
SCEL, WNT11, TGM1, KCNQ1, SCRIB, HEY2, KLF15, SIX2, KRT73, MEF2C, FBN1, SOD1, CLRN2, CEP63, FZD7, SRC, F11R, GATA3, DSP, MAF, IRF6, ADAM9, CD24, FOXB1, TGM3,
ZNF703, ASAH1, KRT78, KDR, E2F8, DEUP1, WNT16, NPHS1, LOC110260665, LOC100626722, PKP1, PDE2A, ARX, RAB25, BCCIP, JAG2, KRT1, NOTCH1, NEUROG3, KRT74, SPINK5, OVOL2, EXPH5, E2F7, DLL1,
JAG1, TMOD1, CD34, WFDC2, A0A8W4FMX5, MET, MAFB, CDK6, RAP1A, NR2F2, SOX18, DAB2, TGFB1, PLS1, CDH3, MESP1, CDSN, POF1B, LOC100621844, SLC44A4, PAFAH1B1, LOC110255272, ADAM7, ID2, IL6ST,
RAP2C, PROM1, SMAD4, PROX2, CBFA2T2, MYO1E, KRT72, BFSP1, PSAPL1, EDNRA, EDN1, NPR2, ROS1, CERS3, UGCG, ICAM1, KRT79, SALL1, FOXL2, SYNE4, MNX1, PAX4, HPSE, LOC100525573, RARA,
PERCC1, CDH5, PTPRO, CDC42, RAPGEF3, TMEM132E, TJP1, NEUROD1, F2RL1, RHBDF2, LOC100155249, SOX4, STX2, ERCC2, KRT3, ATF4, MYO9A, NPHS2, PTK6, ABCA12, LOC100621351

GO term: epithelial cell differentiation
The process in which a relatively unspecialized cell acquires specialized features of an epithelial cell, any of the cells making up an epithelium.
Identifier: GO:0030855
Parent terms: is a cell differentiation; part of epithelium development
Child terms with annotated genes: epithelial cell development (61); columnar/cuboidal epithelial cell differentiation (29); epidermal cell differentiation (89); polarized epithelial cell differentiation (7); leading edge cell differentiation (1); epithelial cell differentiation involved in kidney development (20); enteroendocrine cell differentiation (15); endothelial cell differentiation (35); Sertoli cell differentiation (3); granulosa cell differentiation (3); mesenchymal to epithelial transition (9); lung epithelial cell differentiation (2); mammary gland epithelial cell differentiation (7); epithelial cell differentiation involved in prostate gland development (1); lens fiber cell differentiation (12); hepatocyte differentiation (4); epithelial cell fate commitment (5)
